dolichyl-phosphate beta-D-mannosyltransferase activity
Macaca mulatta, Gene Ontology annotations

Catalysis of the reaction: GDP-mannose + dolichyl phosphate = GDP + dolichyl D-mannosyl phosphate.

Identifier: GO:0004582
Synonyms: dolichol-phosphate-mannose synthase activity; DPM synthase activity
Parent terms: is a mannosyltransferase activity
Aspect: molecular function
Evidence codes: IBA biological aspect of ancestor; IEA electronic annotation

Genes annotated directly (1):
- DPM1 (dolichyl-phosphate mannosyltransferase subunit 1, catalytic): enables, IBA; IEA
